Bovine respiratory coronavirus (strain 98TXSF-110-LUN): curated Gene Ontology annotations
Source: UniProt-GOA
Evidence codes: ISS sequence or structural similarity

cysteine-type deubiquitinase activity (molecular function, GO:0004843)
- 1a (Replicase polyprotein 1a): enables, ISS

methyltransferase cap1 activity (molecular function, GO:0004483)
- rep (Replicase polyprotein 1ab): enables, ISS

sialate O-acetylesterase activity (molecular function, GO:0001681)
- HE (Hemagglutinin-esterase): enables, ISS

host cell cytoplasm (cellular component, GO:0030430)
- rep: located in, ISS
